Organism: Nakaseomyces glabratus CBS 138
Source: Gene Ontology annotations
Aspect: molecular function
Evidence codes: IDA direct assay

Genes annotated directly (1):
- KAR3 (Kar3p): enables, IDA PMID:23043140

GO term: minus-end-directed microtubule motor activity
A motor activity that generates movement along a microtubule toward the minus end, driven by ATP hydrolysis.
Identifier: GO:0008569
Synonyms: ATP-dependent microtubule motor activity, minus-end-directed; ATP-dependent minus-end-directed microtubule motor activity; microtubule motor activity, minus-end-directed; minus-end-directed ATP-dependent microtubule motor activity
Parent terms: is a microtubule motor activity
